Runx3 (runt related transcription factor 3)
Mus musculus, RegNetwork

Targets (9):
Scarb1, Vegfa, Ccnd1, Cd36, Tbx21, Cbfb, Ezh2, Cd4, Ets1
